Organism: Mus musculus
Source: Gene Ontology annotations
Aspect: biological process
Evidence codes: IBA biological aspect of ancestor

Genes annotated directly (3):
- Exosc7 (exosome component 7): involved in, IBA
- Exosc8 (exosome component 8): involved in, IBA
- Exosc9 (exosome component 9): involved in, IBA

GO term: U5 snRNA 3'-end processing
Any process involved in forming the mature 3' end of a U5 snRNA molecule.
Identifier: GO:0034476
Synonyms: U5 snRNA 3' end processing
Parent terms: is a snRNA 3'-end processing
